GO term: astrocyte activation involved in immune response
Species: Homo sapiens
Database: Gene Ontology annotations
Description: A change in the morphology or behavior of an astrocyte resulting from exposure to an activating factor such as a cellular or soluble ligand, leading to the initiation or perpetuation of an immune response.
Identifier: GO:0002265
Parent terms: is a cell activation involved in immune response; is a astrocyte activation
Aspect: biological process
Evidence codes: IEA electronic annotation; IGI genetic interaction; ISS sequence or structural similarity

Genes annotated directly (4):
- APP (amyloid beta precursor protein): involved in, IGI with UniProtKB:A0A0R4J0I9, PSEN1 (part of cellular response to amyloid-beta; occurs in smooth muscle cell of the brain vasculature) PMID:23152628
- GRN (granulin precursor): involved in, ISS; IEA
- LRP1 (LDL receptor related protein 1): involved in, ISS (part of cellular response to amyloid-beta; occurs in smooth muscle cell of the brain vasculature)
- PSEN1 (presenilin 1): involved in, IGI with UniProtKB:A0A0R4J0I9, APP (part of cellular response to amyloid-beta; occurs in smooth muscle cell of the brain vasculature) PMID:23152628
